Organism: Homo sapiens
Source: GTRD 20.06 (part 2 of 3)
Method: at least one ChIP-seq meta-cluster of the factor in the promoter, -1000 to +100 bp from the transcription start site

Bound genes, continued:
SUSD6, LDLR, ZNF229, BICD2, PSMA6, HS2ST1, APH1B, ATG4C, ARAP1, GMEB2, ENSG00000224418, ENSG00000259424, HOPX, MORF4L1, GRHL1, AP3D1, LOC124902280, RNU7-27P, C3orf70, MRPL38, ENSG00000260493, ATP5PB, GIPC2, AC005280.1, TIPIN,
ZBTB20, CITED2, ZNF316, ATL3, TRAF3, C9orf85, NIPA2, HDGF, NPAT, EIF4G1, TM7SF3, EEF2KMT, RELCH, EPRS1, MAP2K5, QPCTL, RSPH14, RPLP1, PRPF8, CDC34, PCNX3, PIGO, ITGB5, IMPDH1, MTA2,
PDCD11, ENSG00000198948, PVT1, TXNDC12, EIF3M, LRFN2, KANSL1, HIVEP1, SPATA33, LTN1, POLR2M, KMT2A, SCRN3, SYDE2, ENSG00000249740, DDX39B, MEN1, TUBB2A, GGA3, ENSG00000279340, GPANK1, ENSG00000251508, CEBPA-DT, ALDH1B1, SYVN1,
EHBP1, DDX10, CLTC, PCGF2, NDUFC2, VCPKMT, A2M-AS1, RNF44, RTF2, EIF3B, LINC03143, KLC1, SEPTIN8, PDLIM1, WSB2, TRIP4, SCML1, ASNSD1, MLXIP, ENSG00000226553, FIRRE, EDEM1, ABCE1, DPH5-DT, EML3,
TARS1, IL23A, CAMSAP3, CPLX2, WDR53, BMP2K-DT, CLN5, PARP12, EXO5, UGGT1, ARHGAP28, ZFAND4, ENSG00000267422, TC2N, LMBR1, CDK10, REEP5, SLC9A2, LENG8, CCNDBP1, ZNF816-ZNF321P, HAGHL, AC020659.2, TBP, PLXDC2,
ATP5MC1, EEF1D, TMEM87A, ENSG00000248121, ENSG00000275198, MIR7155, MRPL21, SMYD5, MED22, CNBD2, IQCN, ZNF317, NT5C3A, CEP170, HIPK2, MIRLET7IHG, CCDC85C, SERTAD3-AS1, BAZ2B, ENGASE, LOC105371597, RUVBL1, LINC00662, AC090607.5, MDN1,
ST3GAL1, SNX30-DT, GDAP2, ENSG00000269026, ELOVL6, NKTR, MEGF6, XPO7, GNPDA1, AC110769.2, LINC01750, MEGF9, JMJD4, ENSG00000228903, ANKS6, BFAR, ENSG00000280671, EIF3A, ENSG00000269388, RAPGEF6, EOGT, DLG2, PWP1, STK17B, AC104521.1,
EIF5B, SIPA1L3, ENSG00000280303, NDUFC2-KCTD14, TAFA4, SHB, SCAF4, NADSYN1, ENSG00000184220, MCCC1, PEX26, HNRNPF, CACUL1, ENSG00000259826, CDNF, NEU3, ANKRD13B, MAGOHB, ZNF202, BCL11B, MT-RNR1, ORC5, SLC7A7, PHIP, FLCN,
CDK4, ZSCAN9, GTF2H1, ZNF749, SFSWAP, DHX34, EIF3H, EIF2A, ENSG00000275294, DUSP22, ENSG00000279799, LYRM4, CYBC1, TFB2M, TRADD, MFSD2A, CD24, PRKCA, AC009522.1, AC099343.2, TM9SF4, ENSG00000224160, ENSG00000124224, TIMMDC1, SNORD65,
FBXW9, AC128687.2, AMDHD2, PRKAR1A, EPS8, ADSL, ZNF205, RPL10, JUNB, GLRX5, PATL1-DT, AC018690.1, WDR26, DCPH1, RIC8A, HECA, YWHAQ, HSPB9, NATD1, ZNF574, CAPN10, LRRC37A3, ENSG00000225046, EIF3G, COQ7-DT,
PYURF, RHBDD3, PSMD9, HTRA2, VTA1, TXLNA, SFR1, PI4KA, USP22, PON2, TRIB3, JMY, CLNS1A, TMBIM6, PTPRM, AKAP11, CD63-AS1, FBXL17, PPFIA4, ABCC5, ENOSF1, CXXC5, NDUFV1-DT, SASS6, NPHS1,
ASCC2, UBAP2L, ZBED3-AS1, BCL2, ZNF565, MXD3, IPO13, MRPS5, AF129075.2, ZNF425, ARID4A, NAA38, ATOSB, ARHGAP4, BLOC1S1, STAU1, PAK2, PKM, FLJ13224, SLC9A5, FNTB, SLC22A5, TAF6L, FAM43A, ZNF600,
STXBP4, CKB, GFOD1, DOCK7, CHMP4C, SHLD1, C14orf93, ASCC1, CDCP1, ALG2, SEC31A, OSBPL5, HMBS, GPRC5C, SNORD60, ENSG00000283635, AL122010.1, DCAF13, AKT2, LTA4H, AC093424.1, TMEM134, MTHFD2, SLC35E2B, ZNF559-ZNF177,
CFDP1, TTF1, UBE2D2, ENSG00000282206, TPT1, NOC3L, ENSG00000254732, RN7SL1, ZFYVE21, ENSG00000260778, IP6K2, DENND4B, EXOC3L4, RECQL, SAC3D1, ENSG00000276784, WDR33, ZNF621, GPX1, TBCD, LARS1, CDKN2C, RN7SL346P, SEC63, RSL1D1,
VSIG10L, GUSB, ORC6, PDXDC2P-NPIPB14P, ZNF527, ZNF768, HGFAC, CILK1, XRRA1, LRRC78P, ENSG00000244627, KATNBL1, VPS37C, GPD1L, RSF1, MRPS31P5, COX19, RPL36A-HNRNPH2, NLN, COX20, L2HGDH, SMAD3, PPT2-EGFL8, MTHFD1, TOMM5,
LLPH-DT, CETN3, RASAL2-AS1, GARNL3, AC131212.1, SIX4, SLC25A51, ENSG00000253618, ENSG00000203546, ZNF512B, NABP2, UFSP1, MIF4GD, E4F1, PLXDC1, NDUFV2-AS1, RSPRY1, CPEB2, VAMP3, CHCHD6, CFAP57, AC106028.2, YJU2, FRS2, ENSG00000281641,
DPP8, NGLY1, PCGF3-AS1, HIGD2B, GREB1, ELP4, CKS1B, CLN6, EPCIP-AS1, TAF5, BBS4, AC103724.3, RPL21P122, MEMO1, ENSG00000258677, POLR3B, CEP350, KCNK5, ATP6V1B1-AS1, SLC23A2, SOAT1, ZNF517, TIGD6, CCDC24, ENSG00000272269,
GALNS, CREBRF, TBL3, YAE1-DT, LINC00898, DRC4, MAP1A, AC137630.3, FAN1, LIN28B-AS1, NCAPD3, AL592071.1, GJA9, AUP1, GMDS-DT, AC139530.1, SLC7A6OS, AFF1, FOXM1, IL5RA, ZCCHC17, ENSG00000279446, PINX1, CETN3-AS1, FRAS1,
ENSG00000213888, OTULIN-DT, SLIRP, GTPBP3, WDR73, SHFL, NDC1, DECR2, JMJD1C, RPA2, ENSG00000214900, TMEM43, TXNRD2, ZNF667, EEF2, POMGNT1, BRD8, ZNF558, TXNDC5, AC007663.3, TMCO1, MRPL43, TSC1, JUND, SPIRE2,
ING2, TPR, PALM2, GRK4, SNORD18A, SCML2, AP1AR, EME2, GALNT18, IFT46, ENSG00000234509, POLR1F, COA3, ENSG00000214439, NUDT9, CLSTN1, SLC9B1, TSPAN17, SNORA73A, SMPDL3B, TBC1D9B, KDF1, DARS1-AS1, LY6E, RPL14,
VPS51, CDR2, TIGD2, DGCR6L, RPS2, TAF8, TRPM7, SLC20A1, NOC2L, EPC1-AS1, MTX2, PNO1, LINC03100, AGPS, ECI2-DT, ZNF81, HNRNPH3, AC106795.3, MICU1, CREM, CDYL2, TWNK, SEC61G-DT, CYB5R4, DANCR,
CCDC163, C12orf43, ENSG00000259699, BCAP29, ENSG00000255517, DHFR2, ALDH4A1, CENPN, HTR7P1, KIAA1549, ARPIN-AP3S2, NAA50, UBE2V1, XPOTP1, PSMC4, MTPAP, ANP32B, AC009570.1, CRELD2, ENSG00000235354, TNFAIP8, ETV6, ADAT1, PSMD1, AL359878.1,
PLAUR, CMTM7, MRPS6, AC015849.2, HAPSTR1, RPLP0, ENSG00000279591, CDK14, FZD6, LINC01730, ERCC6L2, PIK3IP1, SVBP, BRD2, CYB5B, CAMSAP2, MAN1A2, GAB2, RNF220, IFITM3, PHAF1, ZCCHC14, FNBP4, TSLIG2, SCFD2,
METTL1, ENSG00000231856, KTN1, LEMD3, DNM2, NDUFC1, BTF3, ENSG00000234494, MTTP, WDR74, LSM7, ULK3, ATF6, KHK, ENSG00000235214, DHRS12, GPR160, ENSG00000260742, ERCC1, DCUN1D5, TIPARP, AC004839.2, CEP164, FLNC-AS1, ENSG00000231441,
ZNF470, TFDP2, PWWP2A, GPR176-DT, ERCC6L2-AS1, ELAVL2, H2BC15, PRKCH, AC007029.1, RASAL2, TPI1P2, GLYATL1-AS1, SLIRP-OT1, ZNF587B, SBK1, RAB3GAP2, BCKDK, DYNLL1, MYH9-DT, CBX8, PIGX, G3BP2, SLC4A3, ENSG00000259132, PLOD3,
NSMCE1, XRN2, KLHL22, SIRAL2, PLEKHO1, PSMD8, BAZ1A, MSH3, SEH1L, KBTBD2, CRELD1, TRIM25, ABCF3, THNSL2, IQANK1, KRTCAP3, EIF4E2, FAM174B, SPA17, ADAMTS1, NCLN, RAB22A, MTBP, NEK8, R3HDM2-DT,
RAMAC, VCF2, AC090527.3, MARK4, SYT17, ZNF438, RPL41, GNL1, ZBTB4, NSUN4, EDC3, ENSG00000226419, HIBADH, ANKRD16, EIF3E, LPP-AS2, KRTDAP, GAR1, CA5BP1, PNKD, AL139246.5, MAP3K11, SLC41A1, KIAA0232, SLC16A1,
UBE3D, YPEL2, LINC02614, AKAP1, PLA2G4F, LCMT1-AS1, ZMYND12, VMAC, ZNF221, BAIAP2, LRRC27, MYG1, COPE, PAFAH1B2, RBM12, TMED7, MYADM, PARP16, ENSG00000268858, MIR153-1, H6PD, ENSG00000224311, SEC22C, ABCB9, QSER1,
NIPSNAP2, ENSG00000256646, UBE2G2, CD63, BAHD1, PSMG3, SPINT2, GSN, TNPO1, MNT, MTMR2, AGO2, SLC1A3, ACTR3, SLC25A32, RRP15, SLC39A1, INO80C, DDX39B-AS1, OLFM2, ENSG00000269038, MPP3, TPST1, MGME1, LINC00852,
DOCK7-DT, PRR12, MREG, AC010761.2, ZDHHC18, PPP6R2, CAAP1, ZNF432, PCBP1, ACOXL, SRSF2, UTP18, MICAL1, VWA8-AS1, AL691432.2, SMAD5, ENSG00000229303, AC008734.2, RPL37, UBA5, ENSG00000231909, ZDHHC23, CASTOR1, PCNP, LINC02166,
F11R, DDX41, RGMB, ENSG00000163156, UBR5, GRPEL2, COA4, SEPTIN7, NMU, PPP1R37, LINC00240, WDTC1, SNORD42B, ENSG00000252211, INSIG1-DT, PCNX2, ZNF783, FZD1, DMGDH, USP7, FHDC1, ARHGEF2, FBXL20, ATF1, ABL2,
CAMSAP1, PSME3, RACK1, ZNF525, DPH7, ARHGEF2-AS2, VPS50, CSNK1D, CASKIN2, PRP4K, DHPS, ENSG00000268061, SGF29, TMEM18, DUSP7, LARP4, RNF168, POLR2K, XPNPEP1, GLUD1P2, MTRES1, UBA3, GUCD1, AC015802.4, NFIL3,
CDK13, VSIG10, PGAM5, ZNF879, NOP56, FRG1JP, PKNOX2-DT, PCMT1, SRGAP3, PLEKHM3, ATAT1, CLIC1, MIR4638, PRMT5, PRMT7, SAMD8, MATN1-AS1, PAFAH2, LINC01756, METTL15, FAM86HP, AC090826.2, COPS7B, NUP37, AC004156.1,
RTRAF, BCAP31, TRIM28, NRAV, GRP, JMJD8, ENSG00000261575, NKIRAS1, FMO5, TXNRD1, TRAF7, IGSF3, ZNF367, TAB2, ALDH18A1, FHIP1A-DT, AL691403.2, AC010273.3, EMC3, XPOT, SEZ6L2, KAT5, LRP3, SH2D6, ENSG00000233021,
KEAP1, ENSG00000258048, KYAT3, TMCC1-DT, ENSG00000267598, TSSC4, FLOT2, MLH3, BTBD10, ZNF557, TNPO2, ULK4, DHX33, MAN1B1, RN7SKP89, ZFYVE26, PRELID1, HARS2, DCAF11, ARSA, CACTIN, MECR, COQ3, SLC4A2, PDZRN3,
CKLF, SHMT1, FAM50A, ZNF781, KCTD15, AC022613.2, ENSG00000277142, GPR176, UBE2D3, YME1L1, NUPR1, ALDH3B1, SLC30A5, ENSG00000257155, CIRBP, CCT3, ENSG00000268564, MRPL54, CPEB1-AS1, FAM227B, CS, IGFBP3, TRAPPC4, RPS13, ENSG00000186448,
ZNF280D, BRPF1, PATZ1, LOC124902453, CFAP210, GNL2, THRA, CTH, AC129510.1, MIR3936HG, RTKN, GPSM3, FOXK2, TMEM259, NRSN2-AS1, AC132872.1, PUM2, VGLL4, GPR158-AS1, DYRK3, RUNX1T1, DIABLO, UBTF, CALM1, TMEM214,
NELFA, ENSG00000237945, ARID3B, CCP110, ENSG00000256377, STUM, SBNO1, COQ9, TMEM129, BET1L, ZMAT3, PDIA4, ENSG00000267110, MRPS27, SHROOM3, TEAD3, FKBP11, DDR1, SRR, MFSD11, SYNCRIP, HOXB13, MIR760, WDR4, PSPH,
ULBP1, TCAIM, ENSG00000277511, AC118553.1, ENSG00000279613, GOLGA5, MAST1, UBE2E2, TVP23B, KAT6B, POLR2J3-UPK3BL2, JOSD2, CCDC125, PRDX4, AP3M2, AC064801.1, CCNB1IP1, TBC1D23, LCMT1, SLC35A3, PTMA, GAREM1, MANEA-DT, ENSG00000257921, AFF3,
BUD23, FBXL9P, POLR2L, PAXIP1, TMEM38A, UMPS, ENSG00000196295, L3MBTL3, PSMB3, RNF144A, VPS13C, HIPK1-AS1, AP002433.1, SSH3, ZNF136, VPS37B, ENSG00000245330, RRP7A, CFAP99, NUMBL, ZNF596, NEAT1, BCL2L2-PABPN1, ARFRP1, SHANK2,
RNF166, ITGAE, ZNF562, KIF25, PRORP, CMBL, AC098934.4, TTLL12, NMD3, PIP4P2, ANGPTL6, SPTY2D1, ZNF23, MIR141, B3GALT4, IL6R, LEPROTL1, RASD2, HSPA8, IL17RB, MOB3A, MELTF-AS1, PGAM1, SLC2A8, TXNIP,
NCAM2, ADPRHL1, SF3B5, ROMO1, BSG, SH3RF1, BRD9, PRPF19, RASA1, MTMR9, HIP1R, ENSG00000263809, LIG3, WWTR1, NME6, TMEM116, WDR5B, NLRX1, SKIC3, TEX10, B4GALT3, POLR1B, OVGP1, AC119427.1, USP46,
METTL6, PPP4R4, CAPZA2, DPH3, DNAJC12, ISLR2, DLG5, RAB14, CTU1, CDS2, IRF2-DT, LYPLA1, ACTN3, MGLL, SLC2A6, CCDC78, LOC101928965, USP34, NR2F2, SNORA50C, TNFRSF10A, RPL34, TNFAIP3, LAMA5-AS1, NCBP3,
ZNF667-AS1, SCMH1-DT, PLD6, FAS, AC116036.2, SNORA16A, SNORA17A, C9orf43, PSMC2, GSTA4, NIT2, ATRAID, CUL4A, ENSG00000265008, STIP1, AL161937.1, FAM218A, MBOAT7, ARHGAP8, KCTD8, EEF1A1, ZNF682, CCDC6, SNORA24, CCM2,
KLHL17, MARVELD1, CBR3-AS1, JAKMIP1, SH3BP2, ATG5, SLC25A28, ZC2HC1C, ZBTB11, CMIP, LOC105371062, TBC1D10B, FAM53B, EFTUD2, RPL17, ZNF318, AC005540.1, CTIF, LINC01962, AC093496.1, TECPR1, ENSG00000277324, RPL9, LOC124902108, ITGB1-DT,
LIMCH1, ZMYND19, APPBP2, COPG2, HMGXB3, EMC6, HLTF, MBD3L1, PRKACA, BAZ1A-AS1, MON1A, ADK, NUP98, RABGAP1L-DT, FCF1, CA12, KBTBD6, ENSG00000228801, ZNF618, FAAP100, GOLT1B, MAP4, RAP1GAP2-AS1, IRF2BP2, OSER1-DT,
SGK3, MAN2A2, HUWE1, SNX25, PSMD4, ATP1A1, F2, AC100835.1, PCID2, ZNF24, GEMIN7, UHMK1, PLA2G4E-AS1, WDR81, R3HDM1, CDC37, ENSG00000229715, CYC1, PCSK7, RNF19A, SMG7-AS1, ANGEL1, TAFA2, CTC1, IPO8,
RCHY1, GRB10, ANAPC13, INF2, ENSG00000257327, ATP6V1D, ALDH9A1, SNF8, ENSG00000112541, TRNP1, AC105219.2, PRDX6, PSMA1, EIF4H, EPS8L2, SPCS2, USO1, ECE2, ENSG00000238287, AVPI1, WEE2-AS1, GRIN1, IFT56, SRSF9, WDR43,
THUMPD3, ADAM15, ZBTB9, RNU5B-1, SMAD2, ENSG00000236514, ENSG00000274944, ENSG00000203321, CELF1, ANKRD42, MYL6B, THG1L, ZNF571, ALDH1A3, SLC75A1, GAS2, RBM33-DT, RNU6-8, ZNF500, SLC35B2, STAT3, ZC3H7B, ZNF462, ZSCAN5A-AS1, SMARCD1,
NUDT5, ZNF670, IL12A-AS1, AC103808.3, DDX27, ATP10A, HERC1, CNKSR3, MRPS35, TRAPPC2, CISD3, RNASEH2B, TMEM51-AS1, SLC2A4RG, TRMT10B, IKBKB-DT, PCGF5, SLC12A9, ALKBH1, TDP1, TUBG2, SEPTIN9, ADGRA2, DCP1B, ZNF843,
IMP4, LINC03015, PBX2, ENSG00000254010, MGRN1, GALNT7, MRPL12, SYTL1, MAPK1, PWWP2B, EXOSC1, NCOA6, DTNA, TMX2-CTNND1, FRRS1, ENSG00000272645, AKAP8, PHRF1, AP001160.3, ENSG00000272162, RRP1B, ACIN1, SNX11, KLF2-DT, HEBP2,
NUP214, GANC, CCNE1, CTDSP2, EIF4A2, FAM117B, H2AC13, PROM2, AC116351.2, RPS28, OTULIN, NUP160, PIGV, NMT2, BCAS4, CPEB1, ATF4, MARCHF6-DT, TBC1D8-AS1, ZBTB49, ZNFX1, ZNF805, PTK2B, TRAPPC6A, DNAJC30,
LRRC14, IST1, MRPL3, SLC25A10, SEC24A, NPM3, ZNF771, LAMTOR1, VPS18, ENSG00000280046, GCFC2, AC010319.3, CCT4, SRFBP1, LOC124900193, COG4, C1QBP, PLA2G6, ANKRD17, APBA2, IMMP1L, CCT8, NQO2-AS1, AC010487.3, ZNF106,
CYP2E1, ZNF410, LMCD1, AC078846.1, ITGA9-AS1, ENSG00000278822, TMEM185A, SERP1, MARCHF6, ENSG00000261886, POLE4, RPL23AP5, MIR4743, CDC123, ENSG00000280233, NFKBID, TMEM63C, MRM1, EIF2D, LNP1, PTPRE, CCDC66, TGIF2, ATP6V0D1, MRPS18A,
ANKRA2, CLTB, CXXC5-AS1, SAFB2, TRIM4, ATG16L2, ZNF839, SWSAP1, ZNF48, RMP24, CNPY4, SLC43A1, STEAP2-AS1, XKR9, NEIL2, MTSS1, GEMIN6, LINC01315, PIN1-DT, AL512288.1, ENSG00000279450, ZNHIT3, UPP1, LINC00957, HMMR,
PHLDA2, JAK3, EIF2B3, ENSG00000277460, NFIX, TMEM223, TTC6, ALDH6A1, TERF2, ENSG00000279901, MPV17L, MORF4L2, TCTN1, ULBP2, PICALM, ALKBH8, AP000892.1, BIRC2, NAA35, ADA, PRKAB1-AS1, ENSG00000230185, MT-TL1, LINC01431, PPP6C,
RARA, ALKBH4, PPFIBP2, ENSG00000261832, HPS5, TCF7, C19orf12, DDX55, YIPF3, SEPTIN7P13, CUL2, ESRP2, CAGE1, CMTM3, RNPEPL1, C1orf74, SLC15A4, GNAQ, CAPG, RBM39, MUC1, HRK, GABPB2, TBCB, SCARNA13,
SEC1P, AURKB, MCEE, COL13A1, PLK3, ENSG00000260285, ENSG00000246889, ENSG00000279123, SNRNP25, CEP57, CDC25B, MARS1, TTC27, DEPDC5, SREBF1, HINFP, YIF1A, AC120498.9, STK32C, RAMP1, MAP3K14, SNAPC2, CTR9, RBM33, ZNF460,
ENSG00000260899, YBX1, AL139286.2, HSF4, LAMTOR4, HYAL2, ADPGK, RASSF1, SLC13A3, PRXL2C, AC032019.1, CCDC124, PEX1, ARK2N, FBXO31, ZNF16, DNAAF19, ZNF585B, GGA2, AC092119.3, ZCCHC2, RPAP2, ESYT1, PCSK6, ENSG00000182257,
TRIM35, TYW3, SAP30, SCMH1, GHR, FPGS, SFMBT1, LRRC28, NOC4L, EP400, INO80B-WBP1, DUSP23, SELENOI, CUEDC2, SUMF2, PNP, LRRC8E, AC087280.2, ZSWIM9, SLC25A22, ZNF45, MIA2-AS1, AP000347.2, PLCG1, ENSG00000272657,
SNHG4, BCS1L, EIF5A, RRN3, PHF1, MPDZ, FNTA, PLEKHA3, USP21, POU2F3, CCDC40, NDUFAF7, ENSG00000244513, RAD23B, WEE1, Z99572.1, MAP3K6, ENSG00000272192, PLK1, FUT8, ATF7IP, MANBAL, LOC729732, CASZ1, FBXO7,
ZNF747-DT, EEFSEC, OVOS2P, KPTN, ZNF345, AL161772.1, PRCC, DVL2, MADD, HARS1, TRAPPC5, TP53INP2, SPPL2B, ZNF570, DDX51, PCBP2, CTNNB1, MYC, DPH1, TMEM161A, TDP2, ERF, PDGFB, ARF6, GRIPAP1,
RIOX2, ENSG00000258790, NRAS, AL162713.1, AZIN1, ZNF689, BNIP2, CMTR2, INO80B, LINC00933, PNPLA8, PPT2, SOCS2-AS1, CFAP65-AS1, KLHL35, RPS5, RHOA, ZNF580, DRC9, ATL1, TUBA1B, ARL14EP, Z93930.2, RNF224, SLC28A2-AS1,
BTBD2, SNHG19, RASGEF1C, SPOPL, KDM4B, TAF5L, PIGZ, CPNE4, UFSP2, HSF2BP, RPL23AP79, HSPB1, SETD4, AC098850.2, RBM5, BCLAF1, NAMPT-AS1, TCF25, ELMO1, SFXN5, CGGBP1, ENSG00000279673, ENSG00000276116, EEF1AKMT3, AP5S1,
OSBPL11, LINC02985, TSNAXIP1, MPHOSPH6, FIS1, BLOC1S3, SMAGP, ISG20L2, ENSG00000257135, ZNF829, TJP1, CD101-AS1, PPP2R5B, ODAD3, DMTF1-AS1, UAP1, GLUD1, DENND2B, RAB18, TTBK1, DHX36, SRSF7, NQO2, AC002470.1, AEN,
TEAD4, LINC02846, SNORD46, DCAF17, DMAC2L, TAOK3, THOC2, ZNF296, STAT5B, MED6, HYPK, APBB1, SERPINB6, H2AC15, POC5, AC017100.1, RNASEK-C17orf49, ENSG00000261071, DTD1, TUBB, AC115618.1, MTX1, ZNF567, ATXN7L1, DCXR-DT,
SPOUT1, HMGB1, EIF3D, PLA2G7, CASP8, PPP2R2D, UBE2E2-DT, ADAMTS6, MTA1-DT, ZNF696, TATDN1, CCT7, FOXD3-AS1, GABARAPL1, DDX3Y, SUZ12, SRI, TMEM80, ZNF445, DDX31, LCOR, AADAT, PACRGL, ATP6V0B, SMPD1,
GSKIP, KAT6A, NARS1, FGFR4, CDC73, CYRIB, JUP, CCT6B, GATB, ENSG00000267188, NME1-NME2, SAPCD2, CSNK2A2, UBE2Q2P1, RPL27A, AGO3, MTCO3P12, PSMG1, NET1, ANKRD27, ANKRD36BP2, TWIST1, AP001063.1, ARMC7, ENSG00000227540,
INKA2-AS1, CUTALP, TRA2B, TMEM109-DT, MROH8, NRARP, ADAT3, UBP1, DPP7, PRCP, SLC35F3, IFNAR1, PARP1, CERS4, WDR37, Z82244.2, LOC124904048, STRBP, DIMT1, EPC2, TUT7, FALEC, SELENOS, MCM8, LOC105369147,
B9D1, ZEB1, ENSG00000163602, JPT1, GFM2, SLC35D4, CTBP1-DT, REPIN1, RNF126, CPEB2-DT, AK2, THUMPD3-AS1, UBE2F-SCLY, WIZ, AC135048.3, PARG, XRCC5, ENSG00000254271, MRPS25, MCL1, SLC33A2, ATXN10, KIF2A, HACE1, SUGT1,
SON, VPS52, GNB1, AL672277.1, MTMR4, TSEN34, SURF4, ISG15, AMIGO1, AC015795.1, SOX2-OT, POLG, MED8, ITPR1-DT, SS18, LACTB2, ZNF582-DT, ABHD13, CHFR, NBPF12, TRIM24, PRSS23, MTDH, ASPNAT, LAP3,
FARS2-AS1, SINHCAF, PBDC1, PACSIN2, DENND6A-DT, KAT7, MYBBP1A, TRAPPC6B, MFN2, IZUMO4, ENSG00000230955, PIK3R3, SESN1, OXSM, HOXA10, AQP7, FLVCR1, MCM8-AS1, AC233992.3, ATG7, NOD1, SLC2A1-DT, RFT1, TRAK2, PANK2,
RPL26, CAST, ZNF337-AS1, HLF, CENPF, TIMM21, SNORD2, ZNF461, MT-ND1, TAX1BP1-AS1, UIMC1, ARHGEF10, ADGRL1, CBX4, BPTF, ENSG00000167807, RPL32, G6PC3, SEPHS1, APEH, HIRIP3, PRKY, PIH1D2, MANSC1, NSUN2,
PARPBP, ANKZF1, TTC23, NARS2, EME1, ENSG00000228265, CDC40, DNAAF5, C1orf122, ZNF253, CHMP7, HIRA, RPL10A, SMNDC1, RPRD2, AC009403.2, RBM38, FAU, AC008764.6, PEBP4, BTF3L4, ENSG00000260170, PSD4, WDR1, SAP18,
ENSG00000228624, SMC3, RPL4, ZNF598, TMX1, HSPA9, TYW2, AC023790.2, SNORD48, TRABD, ALG14, CYP4F11, NQO1, ENSG00000279988, SP1, ENSG00000283162, PGGHG, RPL5, TNPO3, CENPT, UFD1-AS1, MLLT6, ZNF589, SLC7A11, ENSG00000230061,
TOMM70, PHF3, ATP6V0D1-DT, CRK, SECISBP2L, SNORA38, ENSG00000272921, CEP112, PANK4, GNPTAB, NRF1, MED1, XTBD1, FOXO3, ACTB, CHD2, AF213884.3, SLC1A5, GTF2A1-AS1, SPIRE1, PLSCR3, PICK1, SNORA21, NUP50-DT, MTRR,
OSR2, SMCO1, TRMT10A, C1QTNF12, RNPEP, RFESD, STK24, TAF9, LOC105369728, SNORA73B, MMACHC, ABR, NECTIN4, PIGK, ZNF354C, LRATD2, NCKIPSD, FUBP1, ZNF331, RALGAPB, TUT1, SLC35F6, FAM124A, RWDD1, ENSG00000274798,
ZYG11B, LTBP3, TRUB2, MYOF, RRP1, NOL12, SETMAR, ZBTB48, ERCC8, AGXT, DDX23, STYXL1, TPRN, PTGES3, SNRPF-DT, RNF149, GIGYF2, SERPINB8, STKLD1, ENSG00000231160, CMC1, SNX16, ENSG00000279306, SIRT1, CAPN15,
PUM1, TARBP2, CA11, MAT2A, PELP1-DT, CRTC3, CCDC148, LOC100287808, KPNB1-DT, CUL7, MTMR1, DVL3, SOX12, PARVB, ALDOA, ENSG00000254286, GNAI3, AANAT, TRMT10C, RNF130, DZIP1L, CAPN1, AP004609.3, MGMT, AGPAT3,
USF2, PPM1K-DT, DRG2, ENSG00000258311, ENSG00000203497, AC093620.1, PPFIBP1, UBIAD1, ZBTB12, OCIAD1, RTN3, CRY1, STARD5, CDK5R1, DPH6, ENSG00000227438, HSDL1, PIGG, TONSL, TTL, RECQL4, CLN3, RPS27, KLHDC8B, TM2D3,
ADCY6, E2F3, LOC124900339, TBC1D32, TRIM52, IL6ST, IGSF8, ENSG00000158169, LPIN3, AL596094.1, LTV1, DNAAF8, C1orf53, PLAC8, HTATSF1, HS1BP3, RPL36, TAF1C, DNAJB2, TIRAP, GABARAP, MARCHF9, SLC25A6, CIAPIN1, DHRS4L2,
ATXN2, DAG1, ZNF607, CCDC18, IFT88, CREBZF, TMPOP2, SETD6, DCLK2, ENSG00000249141, MPDU1-AS1, EBPL, BCR, MSMO1, MCM7, GK5, IDE, CAMLG, CD55, PCBD2, ENSG00000255136, SLC25A25, DHFR, ATXN7, NFIB,
SNHG15, TMEM210, DSG2, IQCB1, PGP, ACADSB, ENSG00000279641, ALDH3B2, MAGI1, C22orf46P, SHMT2, CYB561D2, THOC5, ENSG00000274430, BLTP3B-DT, BRD3OS, JMJD6, ENSG00000269921, AMMECR1, POT1, FAM107B, PPM1A, TNKS, HM13, NFATC1,
MTR, RGS3, EXOSC8, ARHGAP44, ENSG00000263958, KATNA1, SNRPD3, MBD1, KICS2, POLB, COQ8A, NMRAL1, NUP88, LOC100507053, ZFP30, TICRR, IMPDH2, SQLE-DT, RPS14, INTS15, MAPK6, ENSG00000224086, P3H4, ZNF266, GGNBP2,
BAZ2A, MKNK2, PABPC1, MIGA1, ZNF398, SIKE1, ZNF639, ASIC3, FTCDNL1, DDX49, SSBP2, RAD50, QTRT1, KIAA1217, CCDC88C, CHST12, CHSY1, MPRIP, AAR2, IKBKB, TIMM50, ENSG00000224614, SLC44A3-AS1, VASP, AC005342.1,
GBA1LP, ARID4B, C1orf174, PARN, ENSG00000250913, LOC124904642, RBM34, ENPP5, TOMM20, MIMS1, TMED9, ZNF814, FAM90A10P, BUD13-DT, STEAP1, PAM, MTRF1, HDHD5, SAXO5, TRMT1, ENSG00000272617, CROCCP2, ASAH2B, MARCHF2, ABCC11,
SEC61A2, AC008572.1, PCMTD2, RPS3, STX18, NDE1, LONP2, ENSG00000272524, MSL2, ZNF142, POLR1A, POLR2I, ZNF2, TMEM165, ENSG00000228175, AGPS-DT, ZGPAT, ANO7, LOC115308161, C6orf62, SIRT6, GUSBP11, MPG, IL11RA, FAM221A,
HACD3, SDCCAG8, TEX38, BTAF1, IPO4, PARD3, ENSG00000263620, UTP23, TOR1A, THOC6, AP1S3, PKD2, PARS2, SMARCAD1-DT, MTND5P11, SMIM5, UBE2R2, TEX19, ENSG00000224680, FAM86C1P, SLC35F2, RAB17-DT, ECI1, MVB12A, DCP1A,
CALCOCO1, ENSG00000258290, SH3GLB2, MAP7D1, DTX4, CDIP1, MIR4458HG, STEAP2, NUB1, ZNF391, RPAIN, GNB1-DT, ENSG00000280161, SERINC4, ARHGEF39, ATRN, GNRHR2, RPS4Y1, AAAS, HEXIM1, PLEKHA1, GSTCD, ANKS3, RPS17, CEP19,
ATR, RNF123, JAKMIP1-DT, TFAP2A, CSRP1, ZNF236-DT, ZNF140, SF1, RBM28, ENSG00000225727, SAMD5, ENSG00000271335, MCMDC2, DAP-DT, CALU, ALCAM, PDPR, RAB29, COMMD6, CDK19, H1-0, DNAJC1, SLC12A7, RPS10-NUDT3, FAM220A,
KIAA1586, TMEM219, GALNT1, USP19, MLLT1, VDR, LINC01169, HNRNPDL, TRAPPC1, RC3H2, AL645608.1, KLC3, SNORD55, ZNRF3, LOC124903670, FRMD8, MIR3613, ENSG00000273046, C5orf24, AGPAT5, KDM2A, MUS81, ENSG00000249540, ARPIN, SNRNP40,
INIP, APPL1, ILK, MBOAT2, PPFIA1, SLC16A6, CEBPB-AS1, STUB1-DT, EARS2, PDXDC1, KCTD20, SMTN, TSPAN3, ENSG00000188280, ATAD3A, RAC3, MTERF1, AGAP1, ANKS1A, ENSG00000272894, RPGR, NAV2, MGAT2, PTPN14, AMZ2,
ZC3HC1, ZNF569, FITM2, ANKRD12, CHRAC1, ABHD11, ENSG00000256030, ASTE1, ELOC, LOC124906195, AL161729.2, EIPR1, KLF2, SP2, NDRG2, MRPL16, LIAS, ZNF746, RBM15, YES1, OSER1, ENSG00000255992, RNF20, CDK9, YPEL3-DT

Factor: Q16158
